Organism: Homo sapiens
Source: ChEA3 tissue library, brain
Content: genes co-expressed with the factor in samples of this tissue

Co-expressed genes (300):
RP11-337C18.4 AC008759.1 MTND6P21 ISL1 SLIT2 NPM1P52 GHRL AL355480.3 AC005488.11 HOXB5 AC004945.1 NREP DCX LYPLA2P2 UBBP2 TMEM72 RP11-1217F2.9 IFIT6P AC069257.6 STMN2 AL132640.1 MLLT3 RP11-460N20.3 C3orf62 DASS-161H22.6
TRO RBP1 DPYSL2 TMCO5A TMSB10P1 P2RX3 ACTG1P23 LIX1 HOXC5 MLLT11 RP11-51F16.9 AC068724.1 TUBA1A HOXA3 RP11-302F12.1 MASP1 NECTIN4-AS1 DAAM1 TUBB LSM12 RP11-1415C14.3 AC090774.2 CRMP1 TP53BP1 NELL1
SIRT4 GLRA1 SLC5A7 USP22 CPT1C SHKBP1 ZNF286A NPM1P17 SMAD1 CXADR TMCC1 ONECUT2 ATP5MC1P3 MAP6 MOV10 HOXA1 ARHGAP36 RP11-834C11.12 AP001052.1 CSNK1A1 IGF1R SKAP2 GAPDHP34 TCP11X2 CEACAM3
RP11-380I10.2 MAP1B CDC42 RP11-343C2.10 UBE2G1 RP3-357I16.1 EFNA5 RP11-547L9.1 MTCYBP14 ST8SIA6 ANP32BP2 ATAT1 HOXB3 BAZ2B RPS15AP16 TTLL3 RP11-244E17.1 AC073072.1 AC131263.1 RP11-402P6.5 RP1-298M8.1 FHIT TXLNA DUSP18 WSB1
AC092170.1 CTD-2521M24.13 PLPPR1 RP11-421E17.4 PEX11A SET EPG5 SLIT3 ANXA2P2 COX6CP13 RP11-466C23.5 RP11-517B11.6 DNMT3A OMP SLC35G4 PSMB5 GREB1L FAM30B OR2H1 PBX1 FAM227A UBDP1 LDHB RP4-673D20.5 CLUHP5
FAM180A RP11-307O1.1 VSX2 RUNX1T1 RP11-511B7.1 C10orf95 NRG1 LECT2 AP001331.1 ANKRD10 GPC2 LYL1 RP11-174C7.1 SLC44A5 KRTAP6-2 LLNLF-187D8.1 AC019084.7 RP5-1012F16.2 MMD CDH12 MNX1 PF4 PSMB6 RBMS3 WNK3
CTB-79E8.3 MTCYBP21 IDH1 TRAV30 TCP11X1 TMSB4XP2 LIN7C GLG1 ASXL3 RP11-206L10.2 EIF2S3 SKIDA1 MTND4P7 RP11-55C6.1 DRC3 FNBP1L SLC17A8 SEC24C AC112497.1 SOCS5P1 OR6C75 BMS1P17 PRAC1 RP11-408A13.2 EXOC3L2
JAK3 NONO HMGB1P47 KB-1582A10.2 RP11-124L9.1 NRP1 NOL4L TGFBR1 WDR93 SCML4 TMEM41B THRAP3 RP11-368M16.10 KDM5B KIDINS220 CPNE1 EBF1 AKR1C1 DDX5 LPAL2 TRA2A SKIL CNOT9 DNAJC22 AC107081.1
ARID2 ARHGAP28 LHX4 NAT16 VDAC3 TSPAN2 TSHZ2 SF3B3 VANGL2 SOX11 DEDD HRK TIA1 ST8SIA2 SGPL1 HDAC6 RP11-775L16.1 CCDC40 PTEN PRDX2 SPATA46 PBX3 ZNF426 RP11-454L9.2 RP5-1115A15.2
RP11-365D9.1 ELAVL2 RP11-208G20.2 FAM234B NR2E3 RP11-156P1.2 LILRB4 PCDHB2 DRC12 FAM117B EEF1G DNAH10OS PHPT1 AC007742.3 ELOCP26 HOXD3 DLC1 GFRA1 PLCE1 CASP14 AC073476.1 RPS20P22 LDAF1 SINHCAF RP11-666A8.11
PDE6A MTND6P33 FCRL4 RP11-627K11.5 CORO1C MTF2 ENOX2 GGT6 RIMKLB VPS33B MEIS2 RP11-350D17.3 CSNK1G2P1 JARID2 RAB2B SUGT1P3 MAB21L2 PNLIPRP1 CSTPP1 GLRA2 RP11-576C12.1 PPP1R14C SCRT2 DPYSL3 RP11-460E7.8
JPT1 CHP1 TSG101 RP11-333E13.4 EEF1A1P6 DPYSL5 CCNYL2 RP11-524C21.1 RP11-411B6.6 SEC31A SDK1 DMBT1L1 AMD1P4 MTND5P33 PAFAH1B2 TRIM74 MRPS36P4 TRBJ1-1 CTD-2298J14.1 MIA2 PAN3 DHRS3 SLCO1B1 NIPSNAP1 CTTN

Transcription factor: MEIS1 (Meis homeobox 1)
